GOBP_REGULATION_OF_PODOSOME_ASSEMBLY
Mus musculus, MSigDB 2026.2.Mm, GO biological process

regulation of podosome assembly

Exact source: GO:0071801

Members (20):
Arhgap35, Arhgef2, Arhgef5, Arpc2, Asap1, Csf2, Cttn, Fscn1, Gsn, Hck, Il5, Kif9, Lcp1, Mapk8, Mapk9, Msn, Palld, Rhoa, Src, Tnf
